Primary release disorder of platelets
Homo sapiens, Enrichr library Rare Diseases AutoRIF Gene Lists

Set type: genes associated with a disease
Resource: https://amp.pharm.mssm.edu/geneshot/

Genes (79):
- ACE (angiotensin I converting enzyme)
- ACR (acrosin)
- ADAM17 (ADAM metallopeptidase domain 17)
- ADAMTS13 (ADAM metallopeptidase with thrombospondin type 1 motif 13)
- APP (amyloid beta precursor protein)
- BAD (BCL2 associated agonist of cell death)
- BAX (BCL2 associated X, apoptosis regulator)
- BCL2L11 (BCL2 like 11)
- BID (BH3 interacting domain death agonist)
- C3 (complement C3)
- C5 (complement C5)
- CA2 (carbonic anhydrase 2)
- CAD (carbamoyl-phosphate synthetase 2, aspartate transcarbamylase, and dihydroorotase)
- CASP3 (caspase 3)
- CCL2 (C-C motif chemokine ligand 2)
- CCL5 (C-C motif chemokine ligand 5)
- CD14 (CD14 molecule)
- CD34 (CD34 molecule)
- CD4 (CD4 molecule)
- CD40 (CD40 molecule)
- CD55 (CD55 molecule (Cromer blood group))
- CD59 (CD59 molecule (CD59 blood group))
- CD63 (CD63 molecule)
- CRP (C-reactive protein)
- CSK (C-terminal Src kinase)
- CXCL1 (C-X-C motif chemokine ligand 1)
- CXCL12 (C-X-C motif chemokine ligand 12)
- CXCR4 (C-X-C motif chemokine receptor 4)
- GPI (glucose-6-phosphate isomerase)
- HIF1A (hypoxia inducible factor 1 subunit alpha)
- HLA-DRB1 (major histocompatibility complex, class II, DR beta 1)
- HMGB1 (high mobility group box 1)
- ICAM1 (intercellular adhesion molecule 1)
- IL10 (interleukin 10)
- KIT (KIT proto-oncogene, receptor tyrosine kinase)
- LAMP1 (lysosome associated membrane protein 1)
- LPA (lipoprotein(a))
- MIF (macrophage migration inhibitory factor)
- MKI67 (marker of proliferation Ki-67)
- MPL (MPL proto-oncogene, thrombopoietin receptor)
- MSC (musculin)
- MYL9 (myosin light chain 9)
- NACA (nascent polypeptide associated complex subunit alpha)
- NFE2 (nuclear factor, erythroid 2)
- NMU (neuromedin U)
- NOS3 (nitric oxide synthase 3)
- ORAI1 (ORAI calcium release-activated calcium modulator 1)
- P2RY1 (purinergic receptor P2Y1)
- PAM (peptidylglycine alpha-amidating monooxygenase)
- PDGFRB (platelet derived growth factor receptor beta)
- PF4 (platelet factor 4)
- PGF (placental growth factor)
- PIP (prolactin induced protein)
- POLL (DNA polymerase lambda)
- PTGS2 (prostaglandin-endoperoxide synthase 2)
- RAB27B (RAB27B, member RAS oncogene family)
- RAC1 (Rac family small GTPase 1)
- RAN (RAN, member RAS oncogene family)
- REN (renin)
- RUNX1 (RUNX family transcription factor 1)
- SELP (selectin P)
- SMPD1 (sphingomyelin phosphodiesterase 1)
- SPEG (striated muscle enriched protein kinase)
- STS (steroid sulfatase)
- TAT (tyrosine aminotransferase)
- TF (transferrin)
- TG (thyroglobulin)
- TGFB1 (transforming growth factor beta 1)
- THBS1 (thrombospondin 1)
- THPO (thrombopoietin)
- TIMP1 (TIMP metallopeptidase inhibitor 1)
- TLR2 (toll like receptor 2)
- TNF (tumor necrosis factor)
- TPH1 (tryptophan hydroxylase 1)
- TPO (thyroid peroxidase)
- TTPA (alpha tocopherol transfer protein)
- VAMP8 (vesicle associated membrane protein 8)
- VASP (vasodilator stimulated phosphoprotein)
- VWF (von Willebrand factor)
